Organism: Xenopus tropicalis
Source: Gene Ontology annotations
Aspect: cellular component
Evidence codes: IBA biological aspect of ancestor; IEA electronic annotation

Genes annotated directly (4):
- cog1 (component of oligomeric golgi complex 1): part of, IEA
- cog3 (component of oligomeric golgi complex 3): part of, IBA
- cog4 (component of oligomeric golgi complex 4): part of, IBA
- cog2 (component of oligomeric golgi complex 2): part of, IBA

Genes annotated directly: part of, IEA; IBA (4):
- cog5 (component of oligomeric golgi complex 5)
- cog6 (component of oligomeric golgi complex 6)
- cog8 (component of oligomeric golgi complex 8)
- cog7 (component of oligomeric golgi complex 7)

GO term: COG complex
A multisubunit tethering complex of the CATCHR family (complexes associated with tethering containing helical rods) that has a role in tethering vesicles to the Golgi prior to fusion. Composed of 8 subunits COG1-8.
Identifier: GO:0017119
Synonyms: conserved oligomeric Golgi complex; Golgi transport complex
Parent terms: is a vesicle tethering complex; part of Golgi apparatus
